# Autosomal recessive spastic paraplegia type 21

Organism: Homo sapiens
Source: Orphanet rare diseases and associated genes

Autosomal recessive spastic paraplegia type 21 is a complex type of hereditary spastic paraplegia characterized by an onset in adolescence or adulthood of slowly progressive spastic paraparesis associated with the additional manifestations of apraxia, cognitive and speech decline (leading to dementia and akinetic mutism in some cases), personality disturbances and extrapyramidal (e.g. oromandibular dyskinesia, rigidity) and cerebellar (i.e. dysdiadochokinesia and incoordination) signs. Subtle abnormalities (e.g. developmental delays) may be noted earlier in childhood. A thin corpus callosum and white matter abnormalities are equally reported on magnetic resonance imaging.

Associated genes (1):
- SPG21 (SPG21 abhydrolase domain containing, maspardin): disease-causing germline mutation(s)

Identifier: ORPHA:101001
Parent terms: is a Autosomal recessive complex spastic paraplegia
